# regulation of intracellular transport (GO:0032386)

Organism: Drosophila melanogaster
Source: FlyEnrichr library GO Biological Process GeneRIF
Set type: genes linked to the term through PubMed papers that mention both

Genes (22):
osk, cno, Cog7, ncd, Nedd4, Rab1, MCU, Piezo, Itpr, asp, serp, mir-1, dsb, Egfr, fkh, Rap1, mud, sau, me31B, crb, Arp1, 192347
